Wdr12
Mus musculus, miEAA, miRTarBase mature

microRNAs (7):
mmu-miR-137-3p, mmu-miR-325-3p, mmu-miR-452-5p, mmu-miR-466f-3p, mmu-miR-466q, mmu-miR-467f, mmu-miR-669c-3p
